# severe combined immunodeficiency, autosomal recessive, T cell-negative, B cell-negative, NK cell-positive

Organism: Rattus norvegicus
Source: Rat Genome Database disease ontology annotations
Evidence codes: ISO sequence orthology; ISS sequence or structural similarity

A severe combined immunodeficiency characterized by being T cell-negative, B cell-negative and natural killer cell-positive and that has material basis in mutation in the RAG1 and RAG2 genes on chromosome 11p12.

Genes annotated directly (8):
- Ada (adenosine deaminase): ISO from ClinVar PMID:1346349
- Dclre1c (DNA cross-link repair 1C): ISO from OMIA PMID:17998435
- Jak3 (Janus kinase 3): ISO from ClinVar PMID:10900158; ISO from ClinVar PMID:10982185; ISO from ClinVar PMID:11668621
- Prkdc (protein kinase, DNA-activated, catalytic subunit): ISS from MouseDO
- Rag1 (recombination activating 1): ISO from CTD; ISO from OMIM; ISO from ClinVar PMID:10606976; 2 more
- Rag2 (recombination activating 2): ISO from CTD; ISO from OMIM; ISO from ClinVar PMID:10777560; 1 more
- Sall4 (spalt-like transcription factor 4): ISO from ClinVar PMID:25741868
- Txndc15 (thioredoxin domain containing 15): ISO from ClinVar PMID:25741868

Identifier: DOID:0090013
Synonyms: ATYPICAL SEVERE COMBINED IMMUNODEFICIENCY DUE TO COMPLETE RAG1/2 DEFICIENCY; SCID due to complete RAG1-2 deficiency; SCID, T Cell-Negative, B Cell-Negative, NK Cell-Positive; severe combined immunodeficiency, B cell-negative; severe combined immunodeficiency disease, autosomal, T cell-negative, B cell-negative, NK cell-positive; severe combined immunodeficiency due to complete RAG1-2 deficiency
Parent terms: is a autosomal recessive disease; is a severe combined immunodeficiency
